Phenotype: joint contracture
Species: Mus musculus
Database: Mouse Genome Informatics, Mammalian Phenotype annotations of single-gene genotypes
Description: chronic loss of joint motion due to structural changes in muscle, tendons, ligaments, or skin that prevents normal movement of joints
Identifier: MP:0030798
Synonyms: joint contractures
Parent terms: is a abnormal joint mobility

Genes whose perturbation gives this phenotype (6):
- Meox2 (mesenchyme homeobox 2): Meox2<fla>/Meox2<fla>
- Lama2 (laminin, alpha 2): Lama2<dy-Pas>/Lama2<dy-Pas> PMID:12609503
- Col1a1 (collagen, type I, alpha 1): Col1a1<tm1Jae>/Col1a1<tm1Jae> PMID:10021460
- Plod2 (procollagen lysine, 2-oxoglutarate 5-dioxygenase 2): Plod2<tm1.1Krako>/Plod2<tm1.1Krako> PMID:39088537
- Adgrg6 (adhesion G protein-coupled receptor G6): Adgrg6<tm1Lex>/Adgrg6<tm1Lex> PMID:21613327; Adgrg6<em1Jlp>/Adgrg6<em1Jlp> PMID:34767447
- Slc27a4 (solute carrier family 27 (fatty acid transporter), member 4): Slc27a4<tm1Wsr>/Slc27a4<tm1Wsr> PMID:12821645
